hyperopia
Drosophila melanogaster, Alliance of Genome Resources disease annotations

A refractive error that is characterized by rays of light entering the eye parallel to the optic axis are brought to a focus behind the retina, as a result of the eyeball being too short from front to back.

Identifier: DOID:9834
Synonyms: far-sightedness; farsightedness; hypermetropia
Parent terms: is a refractive error
Child terms with annotated genes: strabismus (9)
Evidence codes: IEA electronic annotation

Associated genes (1):
- CG3328 (uncharacterized protein): implicated via orthology, IEA based on MYRF (Hsa)

Further genes annotated to more specific terms (9):
maf-S salm lectin-22C RhoGAP5A CG15818 salr dpp slp1 tj
